Organism: Homo sapiens
Source: Harmonizome dataset GeneRIF Biological Term Annotations
Set type: biological term
Association: gene-biological term associations from literature-supported statements describing functions of genes
Measurement: association by literature curation

Genes (35):
CHRNA4 PTGS2 BDNF GRIA1 ALDH2 MLH1 OXT GABRA6 ABLIM1 MLH3 TPH1 ALOX12 GRIK3 NRAS CYP2C19 HLA-DPB1 ACSL4 FKBP5 CYP19A1 TPH2 PPP1R1B EXO1 HSP90AA1 DRD2 SLC6A4
DRD4 DRD3 WRN HSPA4 DRD1 DBH RAD18 AVP NTRK2 HAMP

Gene set: avoidance
